Rhabdoid tumor
Homo sapiens, Enrichr library Rare Diseases GeneRIF Gene Lists

Set type: genes associated with a disease
Resource: https://www.ncbi.nlm.nih.gov/gene/about-generif

Genes (105):
ABL1, AIFM1, AKT1, ALK, ATP1A1, ATP1A3, AURKA, BAP1, BCL2, BCR, BIN1, BMP1, BRAF, CAMTA1, CCND1, CCND3, CCNE1, CD28, CDK4, CDKN1A, CDKN1B, CDKN1C, CDKN2A, CDKN2B, CIC,
CLDN4, CLDN6, CNTNAP2, CRX, DPYSL3, DUX4, EGFR, ERBB2, ERBB3, ERG, EWSR1, EZH2, FGFR1, FLT4, GATA3, GPC3, H3C1, HDAC9, HMGA2, HOTAIR, HOTS, ID1, IFI27, IGF1, INS,
KCNQ1, KCNQ1OT1, KDR, KIT, KRAS, LGALS3, LIN28A, LIN28B, MCAM, MCL1, MIR142, MIR193A, MIR206, MIR221, MIR222, MIR381, MIR671, MIR765, MIRLET7A3, MKI67, MYC, NES, NF2, NRAS, NUCLEOLIN,
OTX2, PAX2, PAX5, PAX8, PBRM1, PDGFRA, PGBD5, PID1, PIK3CA, PLCG1, PMAIP1, PTEN, PTK7, RASSF1, RB1, SALL4, SMARCA2, SMARCA4, SMARCB1, SOX10, SPP1, STRN, SUN2, TEAD4, TNFRSF9,
TP53, TRPM5, VEGFA, WNT5B, WT1
